Nrt
Drosophila melanogaster, FlyEnrichr library GO Biological Process 2018

Set type: genes annotated to a Gene Ontology biological process

Genes (70):
Alk, beta-Spec, bon, CadN, caps, Cdc42, Cdk5, Cdk8, Cul3, Cyfip, DAAM, dac, daw, Dbx, DCTN1-p150, Dlic, dnc, dnt, drl, dsh, fax, FER, Fmr1, fra, fz2,
Gclc, gogo, Gyc76C, hep, Hr51, if, InR, jing, Klp64D, Kr, Lar, Liprin-alpha, Mbs, mew, mfas, msn, mud, nerfin-1, Nf-YC, NT1, nvy, otk, Pka-R2, pros, Ptp61F,
put, Rich, SelR, Sema2a, sens, sick, sli, spen, spri, Src42A, Strip, tai, tap, Tbcd, tok, Toll-7, trx, tsr, Wnt2, Wnt5
